GO term: phagocytosis
Species: Xenopus laevis
Database: Gene Ontology annotations
Description: A vesicle-mediated transport process that results in the engulfment of external particulate material by phagocytes and their delivery to the lysosome. The particles are initially contained within phagocytic vacuoles (phagosomes), which then fuse with primary lysosomes to effect digestion of the particles.
Identifier: GO:0006909
Parent terms: is a endocytosis
Child terms with annotated genes: phagolysosome assembly (1)
Aspect: biological process
Evidence codes: IEA electronic annotation

Genes annotated directly: acts upstream of or within, IEA (8):
abl1.S, axl.S, gulp1.L, gulp1.S, mertk.L, ncf2.L, ncf4.L, ncf4.S

Further genes annotated to more specific terms (1):
- pikfyve.L (phosphoinositide kinase, FYVE finger containing L homeolog)
